# hallucinations

Organism: Homo sapiens
Source: Harmonizome dataset GeneRIF Biological Term Annotations
Set type: biological term
Association: gene-biological term associations from literature-supported statements describing functions of genes
Measurement: association by literature curation

Perceptions in a conscious and awake state in the absence of external stimuli which have qualities of real perception, in that they are vivid, substantial, and located in external objective space. (Human Phenotype Ontology, HP_0000738)

Genes (13):
- CCKBR (cholecystokinin B receptor)
- GSTA1 (glutathione S-transferase alpha 1)
- PCCA (propionyl-CoA carboxylase subunit alpha)
- CCKAR (cholecystokinin A receptor)
- C9orf72 (C9orf72-SMCR8 complex subunit)
- IL1B (interleukin 1 beta)
- FOXP2 (forkhead box P2)
- CCK (cholecystokinin)
- LRRK2 (leucine rich repeat kinase 2)
- MAOB (monoamine oxidase B)
- APOE (apolipoprotein E)
- SLC6A4 (solute carrier family 6 member 4)
- GABRB3 (gamma-aminobutyric acid type A receptor subunit beta3)
